retinitis pigmentosa 84
Xenopus tropicalis, Alliance of Genome Resources disease annotations

A retinitis pigmentosa characterized by onset of night blindness between ages 3 and 4 years and complete blindness as early as age 7 that has material basis in homozygous or compound heterozygous mutation in the DHX38 gene on chromosome 16q22.2.

Identifier: DOID:0112141
Synonyms: DHX38-RELATED CONDITION; RP84
Parent terms: is a autosomal recessive disease; is a retinitis pigmentosa
Evidence codes: IEA electronic annotation

Associated genes (1):
- dhx38 (DEAH-box helicase 38): implicated via orthology, IEA based on DHX38 (Hsa)
